Set: 19855078-TableS2a
Species: Homo sapiens
Database: Harmonizome dataset GeneSigDB Published Gene Signatures
Study: PMID:19855078
Link: http://genesigdb.org/genesigdb/signaturedetail.jsp?signatureId=19855078-TableS2a
Set type: PubMedID
Association: gene-PubMedID associations by PubMedID of publication reporting gene signature
Measurement: association by data aggregation

Genes (14):
- ZNF560 (zinc finger protein 560)
- RAD51 (RAD51 recombinase)
- CDC20 (cell division cycle 20)
- ACTR1A (actin related protein 1A)
- ZNF341 (zinc finger protein 341)
- ATRAID (all-trans retinoic acid induced differentiation factor)
- DDX11 (DEAD/H-box helicase 11)
- MRPS18B (mitochondrial ribosomal protein S18B)
- ZNF548 (zinc finger protein 548)
- LRRC23 (leucine rich repeat containing 23)
- TUBG2 (tubulin gamma 2)
- THBS4 (thrombospondin 4)
- RPP30 (ribonuclease P/MRP subunit p30)
- ZNF655 (zinc finger protein 655)
